# P-type ion transporter activity

Organism: Candida parapsilosis CDC317
Source: Gene Ontology annotations
Aspect: molecular function
Evidence codes: IEA electronic annotation

Enables the transfer of a solute or solutes from one side of a membrane to the other according to the reaction: ATP + H2O = ADP + phosphate, to directly drive the transport of ions across a membrane. The reaction is characterized by the transient formation of a high-energy aspartyl-phosphoryl-enzyme intermediate.

Genes annotated directly (1):
- CPAR2_206320 (putative acid anhydride hydrolase): enables, IEA

Identifier: GO:0015662
Synonyms: ATPase activity, coupled to transmembrane movement of ions, phosphorylative mechanism; P-type ATPase activity
Parent terms: is a P-type transmembrane transporter activity
